GO term: Ino80 complex
Species: Bos taurus
Database: Gene Ontology annotations
Description: A multisubunit protein complex that contains the Ino80p ATPase; exhibits chromatin remodeling activity.
Identifier: GO:0031011
Synonyms: INO80 chromatin remodeling complex
Parent terms: is a INO80-type complex; part of nuclear chromosome
Aspect: cellular component
Evidence codes: IBA biological aspect of ancestor; IEA electronic annotation; ISS sequence or structural similarity

Genes annotated directly (7):
- INO80E (INO80 complex subunit E): part of, IEA; IBA
- INO80B (INO80 complex subunit B): part of, IEA; IBA
- TFPT (TCF3 fusion partner): part of, IBA; IEA
- UCHL5 (ubiquitin C-terminal hydrolase L5): colocalizes with, ISS; IEA | part of, IEA
- ACTR8 (actin related protein 8): part of, IBA
- RUVBL2 (RuvB like AAA ATPase 2): part of, IBA; IEA
- INO80 (INO80 complex ATPase subunit): part of, IEA; IBA

Genes annotated directly: part of, IEA (7):
- ACTL6A (actin like 6A)
- ACTR5 (actin related protein 5)
- INO80C (INO80 complex subunit C)
- MCRS1 (microspherule protein 1)
- NFRKB (nuclear factor related to kappaB binding protein)
- RUVBL1 (RuvB like AAA ATPase 1)
- YY1 (YY1 transcription factor)
